# methylthiotransferase activity

Organism: Caenorhabditis elegans
Source: Gene Ontology annotations
Aspect: molecular function
Evidence codes: IEA electronic annotation

Catalysis of the addition of a methylthioether group (-SCH3) to a nucleic acid or protein acceptor.

Genes annotated directly (2):
- F25B5.5 (CDK5RAP1-like protein): enables, IEA
- Y92H12BL.4 (MTTase N-terminal domain-containing protein): enables, IEA

Further genes annotated to more specific terms (1):
Y92H12BL.1

Identifier: GO:0035596
Synonyms: MTTase
Parent terms: is a alkylthioltransferase activity
Child terms with annotated genes: tRNA-2-methylthio-N(6)-dimethylallyladenosine(37) synthase activity (1); tRNA (N(6)-L-threonylcarbamoyladenosine(37)-C(2))-methylthiotransferase activity (1)
